Organism: Sus scrofa
Source: Gene Ontology annotations
Aspect: molecular function
Evidence codes: IEA electronic annotation

Genes annotated directly (1):
- ALDH1B1 (aldehyde dehydrogenase 1 family member B1): enables, IEA

Further genes annotated to more specific terms (2):
- GMPR2 (guanosine monophosphate reductase 2)
- GMPR (guanosine monophosphate reductase)

GO term: oxidoreductase activity, acting on other nitrogenous compounds as donors, with NAD or NADP as acceptor
Catalysis of an oxidation-reduction (redox) reaction in which a nitrogenous group, excluding NH and NH2 groups, acts as a hydrogen or electron donor and reduces NAD or NADP.
Identifier: GO:0046857
Parent terms: is a oxidoreductase activity, acting on other nitrogenous compounds as donors
Child terms with annotated genes: GMP reductase activity (2)
